# perinuclear endoplasmic reticulum

Organism: Xenopus tropicalis
Source: Gene Ontology annotations
Aspect: cellular component
Evidence codes: IBA biological aspect of ancestor; IEA electronic annotation

The portion of endoplasmic reticulum, the intracellular network of tubules and cisternae, that occurs near the nucleus. The lumen of the perinuclear endoplasmic reticulum is contiguous with the nuclear envelope lumen (also called perinuclear space), the region between the inner and outer nuclear membranes.

Genes annotated directly (2):
- osbpl3 (oxysterol binding protein like 3): located in, IEA | is active in, IBA
- osbpl6 (oxysterol binding protein like 6): located in, IEA | is active in, IBA

Genes annotated directly: is active in, IBA (4):
- osbp2 (oxysterol binding protein 2)
- osbpl2 (oxysterol binding protein like 2)
- osbpl1a (oxysterol binding protein like 1A)
- osbp (oxysterol binding protein)

Further genes annotated to more specific terms (2):
dgat2, mogat2

Identifier: GO:0097038
Synonyms: perinuclear ER
Parent terms: is a cellular anatomical structure; part of endoplasmic reticulum; part of perinuclear region of cytoplasm
Child terms with annotated genes: perinuclear endoplasmic reticulum membrane (2)
